Organism: Macaca mulatta
Source: Gene Ontology annotations
Aspect: biological process
Evidence codes: IBA biological aspect of ancestor

Genes annotated directly (3):
- KIF11 (kinesin family member 11): involved in, IBA
- KIF4B (kinesin family member 4B): involved in, IBA
- KIF4A (kinesin family member 4A): involved in, IBA

Further genes annotated to more specific terms (4):
- KIF23 (kinesin family member 23)
- RACGAP1 (Rac GTPase activating protein 1)
- AURKB (aurora kinase B)
- PRC1 (protein regulator of cytokinesis 1)

GO term: spindle elongation
The cell cycle process in which the distance is lengthened between poles of the spindle.
Identifier: GO:0051231
Parent terms: is a microtubule-based process; is a cell cycle process; part of spindle organization; part of nuclear chromosome segregation
Child terms with annotated genes: mitotic spindle elongation (6)
